Gene set: ACHE
Species: Homo sapiens
Database: Harmonizome dataset Pathway Commons Protein-Protein Interactions
Description: acetylcholinesterase (Yt blood group). Acetylcholinesterase hydrolyzes the neurotransmitter, acetylcholine at neuromuscular junctions and brain cholinergic synapses, and thus terminates signal transmission. It is also found on the red blood cell membranes, where it constitutes the Yt blood group antigen. Acetylcholinesterase exists in multiple molecular forms which possess similar catalytic properties, but differ in their oligomeric assembly and mode of cell attachment to the cell surface. It is encoded by the single ACHE gene, and the structural diversity in the gene products arises from alternative mRNA splicing, and post-translational associations of catalytic and structural subunits. The major form of acetylcholinesterase found in brain, muscle and other tissues is the hydrophilic species, which forms disulfide-linked oligomers with collagenous, or lipid-containing structural subunits. The other, alternatively spliced form, expressed primarily in the erythroid tissues, differs at the C-terminal end, and contains a cleavable hydrophobic peptide with a GPI-anchor site. It associates with the membranes through the phosphoinositide (PI) moieties added post-translationally. [provided by RefSeq, Jul 2008] (NCBI Entrez Gene Database, 43)
Link: http://www.ncbi.nlm.nih.gov/gene/43
Set type: interacting protein
Association: protein-protein associations from low-throughput or high-throughput protein-protein interaction data
Measurement: association by data aggregation

Genes (16):
- PRIMA1 (proline rich membrane anchor 1)
- GHRL (ghrelin and obestatin prepropeptide)
- ATF7 (activating transcription factor 7)
- COLQ (collagen like tail subunit of asymmetric acetylcholinesterase)
- ENO1 (enolase 1)
- SLC5A7 (solute carrier family 5 member 7)
- APP (amyloid beta precursor protein)
- HAND1 (heart and neural crest derivatives expressed 1)
- RACK1 (receptor for activated C kinase 1)
- LAMB1 (laminin subunit beta 1)
- COL4A1 (collagen type IV alpha 1 chain)
- CANX (calnexin)
- EIF2D (eukaryotic translation initiation factor 2D)
- LAMA1 (laminin subunit alpha 1)
- GOLGA2 (golgin A2)
- COL1A1 (collagen type I alpha 1 chain)
